# PMC6308911-mmc1.xlsx-ChEA IR IGH NGH-Unnamed 34 INSR

Organism: Homo sapiens
Source: Enrichr library Rummagene kinases
Set type: gene sets mined from supplementary tables of open-access papers
Resource: https://rummagene.com/

Genes (33):
- SPOCD1 (SPOC domain containing 1)
- CYP7B1 (cytochrome P450 family 7 subfamily B member 1)
- FRAS1 (Fraser extracellular matrix complex subunit 1)
- HNRNPA2B1 (heterogeneous nuclear ribonucleoprotein A2/B1)
- TMEM119 (transmembrane protein 119)
- SMPDL3A (sphingomyelin phosphodiesterase acid like 3A)
- TLR3 (toll like receptor 3)
- LARP6 (La ribonucleoprotein 6, translational regulator)
- DAB1 (DAB adaptor protein 1)
- GLIS1 (GLIS family zinc finger 1)
- RBMS3 (RNA binding motif single stranded interacting protein 3)
- DNASE1L1 (deoxyribonuclease 1 like 1)
- TCF4 (transcription factor 4)
- RAMP1 (receptor activity modifying protein 1)
- IL17RC (interleukin 17 receptor C)
- MALT1 (MALT1 paracaspase)
- EFS (embryonal Fyn-associated substrate)
- OLFM2 (olfactomedin 2)
- HIGD1A (HIG1 hypoxia inducible domain family member 1A)
- ZDHHC20 (zDHHC palmitoyltransferase 20)
- SLCO4C1 (solute carrier organic anion transporter family member 4C1)
- SNRPE (small nuclear ribonucleoprotein polypeptide E)
- PI15 (peptidase inhibitor 15)
- B4GALT6 (beta-1,4-galactosyltransferase 6)
- CRISPLD2 (cysteine rich secretory protein LCCL domain containing 2)
- ELMO1 (engulfment and cell motility 1)
- CD302 (CD302 molecule)
- SFRP2 (secreted frizzled related protein 2)
- MMP17 (matrix metallopeptidase 17)
- MET (MET proto-oncogene, receptor tyrosine kinase)
- BCL2L1 (BCL2 like 1)
- GPRC5C (G protein-coupled receptor class C group 5 member C)
- PDE3A (phosphodiesterase 3A)

Study: PMC6308911
